Gene set: GOBP_NEGATIVE_REGULATION_OF_PROTEIN_UBIQUITINATION
Species: Homo sapiens
Database: MSigDB 2026.2.Hs, GO biological process
Description: negative regulation of protein ubiquitination
Exact source: GO:0031397

Members (68):
CDK1 TSPO PARP10 U2AF2 UBXN1 PLAA GPS2 MAD2L2 CAMLG MIR138-1 GNL3L WNK1 IVNS1ABP CEP78 RPS3 ABL1 PRKCG STK33 SVBP BEX1 TAF1 BEX3 SPRY2 CEP63 GTPBP4
MARCHF6-DT TNFAIP3 SPOPL OGT SIRT7 PINX1 PPIA DNAJA1 HSPA1A HDAC8 AKT1 VPS28 CHP1 USP44 TRIM44 MIR101-1 PRMT3 BEX2 USP4 FBXO5 SQSTM1 ADGRB1 TTC36 CRY1 HSPA1B
CAV1 BAG5 BEX4 N4BP1 MAD2L1 NXN UFL1 KLHL40 SH3RF2 MARCHF7 MINAR1 BAG2 PRKCE PARK7 DTX3L ISG15 PER2 SENP2
